selegiline
Homo sapiens, Probes & Drugs

Targets (12):
- SNCA (synuclein alpha): biochemical pActivity 6.57
- CYP2B1: biochemical pActivity 5.98
- FTL (ferritin light chain): biochemical pActivity 4.65
- TACR1 (tachykinin receptor 1): antagonist
- ADRA2B (adrenoceptor alpha 2B): cellular pActivity 6.59
- MAPK1 (mitogen-activated protein kinase 1): biochemical pActivity 5.0
- MAOA (monoamine oxidase A): inhibitor; biochemical pActivity 4.17; cellular pActivity 4.76
- MAOB (monoamine oxidase B): inhibitor; covalent; biochemical pActivity 5.85; cellular pActivity 7.7; drug target
- OPRK1 (opioid receptor kappa 1): biochemical pActivity 5.11
- ADRA2C (adrenoceptor alpha 2C): biochemical pActivity 5.54
- ADRA1A (adrenoceptor alpha 1A): biochemical pActivity 4.9
- ADRA2A (adrenoceptor alpha 2A): cellular pActivity 5.96
